# positive regulation of macrophage differentiation

Organism: Bos taurus
Source: Gene Ontology annotations
Aspect: biological process
Evidence codes: IBA biological aspect of ancestor; IEA electronic annotation; ISS sequence or structural similarity

Any process that activates or increases the frequency, rate or extent of macrophage differentiation.

Genes annotated directly (6):
- CSF1 (colony stimulating factor 1): involved in, IBA
- FADD (Fas associated via death domain): involved in, IEA
- HCLS1 (hematopoietic cell-specific Lyn substrate 1): involved in, IEA
- IL34 (interleukin 34): involved in, IBA
- PRKCA (protein kinase C alpha): involved in, ISS
- RIPK1 (receptor interacting serine/threonine kinase 1): involved in, IEA

Further genes annotated to more specific terms (1):
TGFB1

Identifier: GO:0045651
Synonyms: up regulation of macrophage differentiation; up-regulation of macrophage differentiation; upregulation of macrophage differentiation
Parent terms: is a positive regulation of myeloid leukocyte differentiation; is a regulation of macrophage differentiation
Regulates: positively regulates macrophage differentiation
Child terms with annotated genes: positive regulation of microglia differentiation (1)
